# ligase activity

Organism: Aspergillus nidulans FGSC A4
Source: Gene Ontology annotations
Aspect: molecular function
Evidence codes: IEA electronic annotation

Catalysis of the joining of two molecules, or two groups within a single molecule, using the energy from the hydrolysis of ATP, a similar triphosphate, or a pH gradient.

Genes annotated directly: enables, IEA (27):
- ANIA_00226 (putative ubiquitin conjugating enzyme (UbcC))
- ANIA_00482 (putative ubiquitin conjugating enzyme)
- ANIA_01159 (putative ubiquitin conjugating enzyme E2)
- ANIA_01710 (aspartate--tRNA ligase MSD1)
- ANIA_01761 (E2 ubiquitin-conjugating protein UBC8)
- ANIA_02212 (E2 ubiquitin-conjugating protein UBC1)
- ANIA_02413 (ubiquitin-conjugating enzyme E2)
- ANIA_02761 (ubiquitin-conjugating enzyme)
- ANIA_03136 (ubiquitin-conjugating enzyme E2)
- ANIA_04397 (acetate-CoA ligase fatD)
- ANIA_04399 (E2 SUMO-conjugating protein UBC9)
- ANIA_04687 (protein mccB)
- ANIA_04967 (putative acid phosphatase)
- ANIA_05351 (putative ubiquitin conjugating enzyme)
- ANIA_05495 (putative ubiquitin conjugating enzyme (UbcK))
- ANIA_06126 (acetyl-CoA carboxylase ACC1)
- ANIA_07338 (ubiquitin-conjugating enzyme E2)
- ANIA_07577 (ubiquitin-conjugating enzyme E2)
- ANIA_07764 (uncharacterized protein)
- ANIA_08258 (E2 ubiquitin-conjugating protein UBC7)
- ANIA_08702 (E2 ubiquitin-conjugating protein UBC13)
- ANIA_10324 (NEDD8-conjugating protein UBC12)
- ANIA_10365 (putative ubiquitin conjugating enzyme (UbcB))
- ANIA_10665 (acyl-CoA carboxylase subunit beta)
- ANIA_10874 (ubiquitin-conjugating enzyme E2)
- nempA
- pex4 (putative ubiquitin conjugating enzyme (UbcJ))

Further genes annotated to more specific terms (154):
acvA, adB, ade1, afeA, ala1, AN10074, AN9400, ANIA_00016, ANIA_00046, ANIA_00057, ANIA_00114, ANIA_00205, ANIA_00252, ANIA_00398, ANIA_00428, ANIA_00490, ANIA_00562, ANIA_00649, ANIA_00705, ANIA_00801, ANIA_00842, ANIA_00936, ANIA_00943, ANIA_01103, ANIA_01193,
ANIA_01296, ANIA_01380, ANIA_01482, ANIA_01523, ANIA_01653, ANIA_01680, ANIA_01883, ANIA_01913, ANIA_02064, ANIA_02150, ANIA_02295, ANIA_02298, ANIA_02315, ANIA_02416, ANIA_02441, ANIA_02450, ANIA_02674, ANIA_02924, ANIA_02998, ANIA_03073, ANIA_03150, ANIA_03417, ANIA_03490, ANIA_03505, ANIA_03702,
ANIA_03824, ANIA_03840, ANIA_03865, ANIA_04086, ANIA_04201, ANIA_04384, ANIA_04401, ANIA_04462, ANIA_04659, ANIA_04690, ANIA_04714, ANIA_04739, ANIA_04827, ANIA_04830, ANIA_04883, ANIA_04927, ANIA_05192, ANIA_05272, ANIA_05273, ANIA_05318, ANIA_05662, ANIA_05833, ANIA_05877, ANIA_05990, ANIA_05999,
ANIA_06055, ANIA_06069, ANIA_06253, ANIA_06287, ANIA_06368, ANIA_06444, ANIA_06488, ANIA_06526, ANIA_06631, ANIA_06649, ANIA_06654, ANIA_06737, ANIA_06766, ANIA_07000, ANIA_07361, ANIA_07479, ANIA_07631, ANIA_07762, ANIA_08014, ANIA_08105, ANIA_08121, ANIA_08203, ANIA_08224, ANIA_08280, ANIA_08620,
ANIA_08653, ANIA_08754, ANIA_08800, ANIA_08810, ANIA_08867, ANIA_09081, ANIA_09116, ANIA_09157, ANIA_09216, ANIA_09317, ANIA_10032, ANIA_10035, ANIA_10047, ANIA_10195, ANIA_10284, ANIA_10297, ANIA_10353, ANIA_10393, ANIA_10475, ANIA_10486, ANIA_10626, ANIA_10656, ANIA_10657, ANIA_11009, ANIA_11110,
ANIA_11125, ANIA_11303, ANIA_11444, ANIA_11499, ANIA_11565, ANID_20004, ANID_20010, asqK, atg7, atp4, atp8, bioDA, cpa-1, dps1, easD, erdS, faa4, facA, glnA, gua1, lamA, lig4, micA, nlsA, pyrABCN,
sidI, tdiA, uba4, ubaA

Identifier: GO:0016874
Synonyms: synthetase activity
Parent terms: is a catalytic activity
Child terms with annotated genes: ligase activity, forming carbon-oxygen bonds (34); ligase activity, forming carbon-sulfur bonds (57); ligase activity, forming carbon-nitrogen bonds (42); ligase activity, forming carbon-carbon bonds (6); ligase activity, forming phosphoric ester bonds (6); proton-transporting ATP synthase activity, rotational mechanism (18)
